Gene set: dap12
Species: Homo sapiens
Database: Harmonizome dataset GeneRIF Biological Term Annotations
Set type: biological term
Association: gene-biological term associations from literature-supported statements describing functions of genes
Measurement: association by literature curation

Genes (12):
- HCST (hematopoietic cell signal transducer)
- KLRC4 (killer cell lectin like receptor C4)
- TYROBP (transmembrane immune signaling adaptor TYROBP)
- CLEC5A (C-type lectin domain containing 5A)
- C9orf72 (C9orf72-SMCR8 complex subunit)
- NCR2 (natural cytotoxicity triggering receptor 2)
- KIR3DL1 (killer cell immunoglobulin like receptor, three Ig domains and long cytoplasmic tail 1)
- TNFSF11 (TNF superfamily member 11)
- KLRD1 (killer cell lectin like receptor D1)
- SPI1 (Spi-1 proto-oncogene)
- TREM2 (triggering receptor expressed on myeloid cells 2)
- KLRC3 (killer cell lectin like receptor C3)
